Organism: Homo sapiens
Source: miEAA, miRTarBase mature

microRNAs (54):
- hsa-let-7b-5p
- hsa-miR-1273h-5p
- hsa-miR-149-3p
- hsa-miR-151a-5p
- hsa-miR-151b
- hsa-miR-1827
- hsa-miR-214-5p
- hsa-miR-26b-5p
- hsa-miR-30b-3p
- hsa-miR-30c-1-3p
- hsa-miR-30c-2-3p
- hsa-miR-3122
- hsa-miR-3165
- hsa-miR-335-5p
- hsa-miR-34c-3p
- hsa-miR-363-5p
- hsa-miR-3689a-3p
- hsa-miR-3689b-3p
- hsa-miR-3689c
- hsa-miR-374c-3p
- hsa-miR-383-3p
- hsa-miR-3913-5p
- hsa-miR-3929
- hsa-miR-4266
- hsa-miR-4478
- hsa-miR-450a-1-3p
- hsa-miR-4649-3p
- hsa-miR-4695-5p
- hsa-miR-4722-5p
- hsa-miR-4728-5p
- hsa-miR-4768-3p
- hsa-miR-4779
- hsa-miR-485-5p
- hsa-miR-6089
- hsa-miR-6513-5p
- hsa-miR-6514-3p
- hsa-miR-665
- hsa-miR-6745
- hsa-miR-6779-5p
- hsa-miR-6780a-5p
- hsa-miR-6785-5p
- hsa-miR-6788-5p
- hsa-miR-6799-5p
- hsa-miR-6804-5p
- hsa-miR-6808-5p
- hsa-miR-6811-3p
- hsa-miR-6883-5p
- hsa-miR-6884-5p
- hsa-miR-6893-5p
- hsa-miR-7106-5p
- hsa-miR-7160-5p
- hsa-miR-7977
- hsa-miR-887-5p
- hsa-miR-940

microRNA set: MANSC1
